Pathway: Glycolysis
Species: Mus musculus
Database: PathWhiz, Enrichment Map gene sets
Identifier: PW088336
Note: members projected from human orthologs

Genes (10):
- Pklr (pyruvate kinase liver and red blood cell)
- Aldoa (aldolase A, fructose-bisphosphate)
- Gpi1 (glucose-6-phosphate isomerase 1)
- Pfkm (phosphofructokinase, muscle)
- Eno1b (enolase 1B, retrotransposed)
- G6pc1 (glucose-6-phosphatase catalytic subunit 1)
- Tpi1 (triosephosphate isomerase 1)
- Galm (galactose mutarotase)
- Pgam2 (phosphoglycerate mutase 2)
- Hk2 (hexokinase 2)
